# formyltetrahydrofolate dehydrogenase activity

Organism: Mus musculus
Source: Gene Ontology annotations
Aspect: molecular function
Evidence codes: IBA biological aspect of ancestor; IEA electronic annotation; IMP mutant phenotype; ISO sequence orthology

Catalysis of the reaction: 10-formyltetrahydrofolate + H2O + NADP+ = (6S)-5,6,7,8-tetrahydrofolate + CO2 + H+ + NADPH.

Genes annotated directly (2):
- Aldh1l1 (aldehyde dehydrogenase 1 family, member L1): enables, IMP (causally upstream of glycine biosynthetic process) PMID:31624291; IMP (part of tetrahydrofolate interconversion; occurs in cytosol) PMID:7972060; IEA; IBA; 1 more
- Aldh1l2 (aldehyde dehydrogenase 1 family, member L2): enables, IMP PMID:33168096; IEA; IBA; ISO

Identifier: GO:0016155
Parent terms: is a oxidoreductase activity, acting on the CH-NH group of donors, NAD or NADP as acceptor
